# autophagosome assembly

Organism: Dictyostelium discoideum
Source: Gene Ontology annotations
Aspect: biological process
Evidence codes: IBA biological aspect of ancestor; IEA electronic annotation; IMP mutant phenotype

The formation of a double membrane-bounded structure, the autophagosome, that occurs when a specialized membrane sac, called the isolation membrane, starts to enclose a portion of the cytoplasm.

Genes annotated directly (11):
- atg12 (autophagy protein 12): involved in, IEA; IBA
- DDB_G0269162 (hypothetical protein): involved in, IEA
- DDB_G0278627 (hypothetical protein): involved in, IEA
- DDB_G0285767 (hypothetical protein): involved in, IEA; IBA
- DDB_G0292076 (hypothetical protein): involved in, IEA
- glcS (glycogen synthase): acts upstream of or within, IMP PMID:18424909
- tipC (hypothetical protein): acts upstream of or within, IMP PMID:25996471
- tipD (autophagy protein 16): involved in, IMP PMID:25996471; IEA; IBA
- ugpB (UDP-glucose pyrophosphorylase 2): acts upstream of or within, IMP PMID:18424909
- vmp1 (TMEM49 family protein): acts upstream of or within, IMP PMID:20009561 | involved in, IBA
- wdr45l (WD repeat domain phosphoinositide-interacting protein 3): involved in, IMP PMID:34328055

Genes annotated directly: involved in, IBA (21):
DDB_G0290491, pikE, atg6B, atg8, DDB_G0280813, atg17, atg6A, atg4-2, atg3, DDB_G0282057, atg1, DDB_G0283753, DDB_G0271538, atg10, DDB_G0288287, DDB_G0275543, atg7, DDB_G0277419, atg5, tmem93, atg4-1

Further genes annotated to more specific terms (2):
- atg18 (WD repeat domain phosphoinositide-interacting family protein)
- atg9 (autophagy protein 9)

Identifier: GO:0000045
Synonyms: autophagic vacuole assembly; autophagosome biosynthesis; autophagosome formation
Parent terms: is a organelle assembly; is a autophagosome organization
Child terms with annotated genes: protein localization to phagophore assembly site (5)
